Organism: Homo sapiens
Source: miEAA, GO Annotations indirect mature

microRNAs (155):
hsa-let-7a-5p, hsa-miR-103a-3p, hsa-miR-107, hsa-miR-1202, hsa-miR-122-5p, hsa-miR-1253, hsa-miR-126-3p, hsa-miR-1268a, hsa-miR-1268b, hsa-miR-1277-5p, hsa-miR-128-3p, hsa-miR-1285-3p, hsa-miR-1295b-5p, hsa-miR-132-3p, hsa-miR-133a-3p, hsa-miR-1343-3p, hsa-miR-143-3p, hsa-miR-143-5p, hsa-miR-148b-3p, hsa-miR-152-3p, hsa-miR-155-5p, hsa-miR-15a-5p, hsa-miR-15b-5p, hsa-miR-16-5p, hsa-miR-18a-3p,
hsa-miR-1909-3p, hsa-miR-190a-3p, hsa-miR-1912-3p, hsa-miR-1915-3p, hsa-miR-193a-5p, hsa-miR-195-5p, hsa-miR-19a-3p, hsa-miR-19b-3p, hsa-miR-21-5p, hsa-miR-214-3p, hsa-miR-218-1-3p, hsa-miR-221-3p, hsa-miR-23a-3p, hsa-miR-23b-3p, hsa-miR-25-3p, hsa-miR-26b-5p, hsa-miR-296-3p, hsa-miR-299-3p, hsa-miR-29a-3p, hsa-miR-29b-3p, hsa-miR-302a-5p, hsa-miR-30a-5p, hsa-miR-30c-5p, hsa-miR-30d-5p, hsa-miR-3130-5p,
hsa-miR-3135b, hsa-miR-3155a, hsa-miR-3155b, hsa-miR-3187-3p, hsa-miR-3187-5p, hsa-miR-32-5p, hsa-miR-329-3p, hsa-miR-331-3p, hsa-miR-346, hsa-miR-3619-5p, hsa-miR-362-3p, hsa-miR-363-3p, hsa-miR-3649, hsa-miR-3652, hsa-miR-3658, hsa-miR-3663-5p, hsa-miR-367-3p, hsa-miR-3714, hsa-miR-376a-3p, hsa-miR-378a-5p, hsa-miR-3923, hsa-miR-3924, hsa-miR-3941, hsa-miR-3972, hsa-miR-424-5p,
hsa-miR-4265, hsa-miR-4296, hsa-miR-4317, hsa-miR-4322, hsa-miR-4430, hsa-miR-4435, hsa-miR-448, hsa-miR-4482-5p, hsa-miR-4524a-5p, hsa-miR-4524b-5p, hsa-miR-455-5p, hsa-miR-4643, hsa-miR-4648, hsa-miR-466, hsa-miR-4685-5p, hsa-miR-4701-5p, hsa-miR-4755-3p, hsa-miR-4781-3p, hsa-miR-4789-3p, hsa-miR-4789-5p, hsa-miR-4793-5p, hsa-miR-484, hsa-miR-486-5p, hsa-miR-487a-3p, hsa-miR-497-5p,
hsa-miR-5006-5p, hsa-miR-5007-5p, hsa-miR-500b-3p, hsa-miR-5011-5p, hsa-miR-503-5p, hsa-miR-504-3p, hsa-miR-513c-5p, hsa-miR-514b-5p, hsa-miR-5189-5p, hsa-miR-518a-5p, hsa-miR-527, hsa-miR-542-3p, hsa-miR-548aw, hsa-miR-548s, hsa-miR-552-3p, hsa-miR-554, hsa-miR-5580-3p, hsa-miR-5591-3p, hsa-miR-564, hsa-miR-5693, hsa-miR-5698, hsa-miR-588, hsa-miR-603, hsa-miR-605-3p, hsa-miR-612,
hsa-miR-6131, hsa-miR-646, hsa-miR-6499-3p, hsa-miR-6510-5p, hsa-miR-6721-5p, hsa-miR-6722-3p, hsa-miR-6728-3p, hsa-miR-6742-3p, hsa-miR-6764-5p, hsa-miR-6770-5p, hsa-miR-6783-3p, hsa-miR-6815-3p, hsa-miR-6837-5p, hsa-miR-6838-5p, hsa-miR-6843-3p, hsa-miR-6848-3p, hsa-miR-6852-5p, hsa-miR-6853-5p, hsa-miR-6860, hsa-miR-7-5p, hsa-miR-711, hsa-miR-761, hsa-miR-7856-5p, hsa-miR-8485, hsa-miR-891a-3p,
hsa-miR-924, hsa-miR-92a-3p, hsa-miR-92b-3p, hsa-miR-93-5p, hsa-miR-939-3p

microRNA set: regulation of phosphatidylinositol 3-kinase activity (GO:0043551)
